positive regulation of MHC class II biosynthetic process
Xenopus tropicalis, Gene Ontology annotations

Any process that activates or increases the frequency, rate or extent of the chemical reactions and pathways resulting in the formation of MHC class II.

Identifier: GO:0045348
Synonyms: positive regulation of major histocompatibility complex class II biosynthesis; positive regulation of major histocompatibility complex class II biosynthetic process; positive regulation of MHC class II anabolism; positive regulation of MHC class II biosynthesis; positive regulation of MHC class II formation; positive regulation of MHC class II synthesis
Parent terms: is a positive regulation of macromolecule biosynthetic process; is a regulation of MHC class II biosynthetic process
Regulates: positively regulates MHC class II biosynthetic process
Aspect: biological process
Evidence codes: IBA biological aspect of ancestor

Genes annotated directly (1):
- ciita (class II, major histocompatibility complex, transactivator): involved in, IBA
